GO term: endoplasmic reticulum tubular network formation
Species: Drosophila melanogaster
Database: Gene Ontology annotations
Description: The aggregation, arrangement and bonding together of a set of components to form the endoplasmic reticulum (ER) tubular network. The ER tubular network is the ER part that comprises the membranes with high curvature in cross-section.
Identifier: GO:0071787
Synonyms: endoplasmic reticulum tubular network assembly; ER tubular network assembly; ER tubular network formation
Parent terms: is a cellular component assembly; is a endoplasmic reticulum tubular network organization
Aspect: biological process
Evidence codes: IBA biological aspect of ancestor

Genes annotated directly (1):
- Arl6IP1 (ADP-ribosylation factor-like 6 interacting protein 1): involved in, IBA
